gamma-glutamyl-peptidase activity
Homo sapiens, Gene Ontology annotations

Catalysis of the cleavage of a gamma-linked glutamate bond.

Identifier: GO:0034722
Parent terms: is a cysteine-type peptidase activity; is a omega peptidase activity
Aspect: molecular function
Evidence codes: IBA biological aspect of ancestor; IDA direct assay; IEA electronic annotation

Genes annotated directly (1):
- GGH (gamma-glutamyl hydrolase): enables, IDA PMID:11005824; IEA; IBA
